TG(22:1(13Z)/20:1(11Z)/20:4(5Z,8Z,11Z,14Z))
Homo sapiens, Harmonizome dataset HMDB Metabolites of Enzymes

Link: http://www.hmdb.ca/metabolites/HMDB51601
Set type: metabolite
Association: protein-metabolite associations by manual literature curation
Measurement: association by literature curation

Genes (34):
- APOA1 (apolipoprotein A1)
- APOA4 (apolipoprotein A4)
- APOA5 (apolipoprotein A5)
- APOB (apolipoprotein B)
- APOC3 (apolipoprotein C3)
- APOE (apolipoprotein E)
- CD36 (CD36 molecule (CD36 blood group))
- CEL (carboxyl ester lipase)
- CES1 (carboxylesterase 1)
- CETP (cholesteryl ester transfer protein)
- CPT1A (carnitine palmitoyltransferase 1A)
- CPT1B (carnitine palmitoyltransferase 1B)
- CPT2 (carnitine palmitoyltransferase 2)
- DGAT1 (diacylglycerol O-acyltransferase 1)
- DGAT2 (diacylglycerol O-acyltransferase 2)
- LIPA (lipase A, lysosomal acid type)
- LIPC (lipase C, hepatic type)
- LIPE (lipase E, hormone sensitive type)
- LIPF (lipase F, gastric type)
- LIPG (lipase G, endothelial type)
- LPL (lipoprotein lipase)
- MGLL (monoglyceride lipase)
- MOGAT1 (monoacylglycerol O-acyltransferase 1)
- MOGAT2 (monoacylglycerol O-acyltransferase 2)
- MOGAT3 (monoacylglycerol O-acyltransferase 3)
- MTTP (microsomal triglyceride transfer protein)
- P4HB (prolyl 4-hydroxylase subunit beta)
- PLB1 (phospholipase B1)
- PNLIP (pancreatic lipase)
- PNLIPRP1 (pancreatic lipase related protein 1)
- PNLIPRP2 (pancreatic lipase related protein 2 (gene/pseudogene))
- PNPLA3 (patatin like domain 3, 1-acylglycerol-3-phosphate O-acyltransferase)
- PNPLA4 (patatin like domain 4, phospholipase and triacylglycerol lipase)
- SLC27A1 (solute carrier family 27 member 1)
